Organism: Homo sapiens
Source: TISSUES (Jensen lab), knowledge channel; confidence from 1 to 5
Aspect: BrendaTissueOBO

Genes annotated directly (1):
- EIF4E2 (eukaryotic translation initiation factor 4E family member 2): confidence 4, UniProtKB-RC

Term: thyroid epithelial cell
An epithelial cell lining the thyroid follicle.
Identifier: BTO:0003736
Parent terms: is a epithelial cell; part of thyroid gland
